Organism: Homo sapiens
Source: ChEA3 tissue library, skin
Content: genes co-expressed with the factor in samples of this tissue

Co-expressed genes (300):
CA5A, ZBTB8B, KIR3DX1, SAG, ZNF713, RP11-307A17.2, ZNF554, C5AR2, ACBD7, ZNF556, HCAR1, PTGES3L, MOBP, USHBP1, GSG1, FCAR, EYS, RP5-1000K24.2, MORN3, LRRC74B, NPFFR1, SSTR2, PDE4C, ZNF383, PLEKHD1,
CFAP92, SLC35E3, TOGARAM2, TSLIG3C, ZNF382, MCF2L2, ZNF891, FAM221A, ZNF793, AP4S1, FRRS1L, RP11-169L17.3, NCMAP, CTCFL, KIF6, ZNF665, NIBAN3, TRIM73, UNC13C, CHRNA7, ZNF99, GALR1, LINC02898, TCF23, HAMP,
RP11-153M7.3, CRX, RP11-286N22.8, MPLKIP, AC073065.3, PTCHD1, RP11-586D19.1, MGAT4C, GLIPR1L2, RPS6KA5, C4orf36, SPATA6L, PPP5D1P, TMC2, GEMIN6, SLC36A2, CDKL5, PRR19, PKD1L2, NKAP, OR7D2, RP11-111M22.2, SPIRE2, NUGGC, RP11-15G8.1,
SCIMP, MEFV, FAM227A, NLRP12, RIMS2, SPIB, BCL2L15, HTRA4, ZBTB8A, KLHL33, CTD-2521M24.4, ZNF829, SLC13A5, OR51E2, ZNF169, SLC28A2, CHST6, RP11-44F14.1, LDHAL6CP, ADH4, MRPS17P1, WDR31, PSPN, PDE6A, TMEM213,
OLA1P3, CTRC, KLB, CTB-134H23.3, CCDC198, F2RL3, A1BG, C2orf92, CDC20B, NEK5, FFAR4, C2orf81, CDH7, CYP1A2, MOGAT3, LRRC57, SIGLEC10, DACT3, ZNF785, SLC60A2, ATP1A4, CFAP74, EFCAB11, CEACAM22P, RNFT2,
ADGRD2, ABHD1, PCDHA4, SLC26A8, ART4, CIBAR1P2, RASGRP3, YWHAQP5, MYH7B, ASB18, TERB1, ZKSCAN3, ZNF766, BEND2, ZNF844, EFCAB3, DGKB, METTL2B, ASB3, BCL2L14, ZBTB25, CATSPERG, IYD, PDZD7, TMEM130,
ZNF506, MYT1L, KCNA7, L2HGDH, CCDC27, XKR9, NPAP1, CFAP97D1, FAM9C, CHST12, ACSM2B, DRAXIN, UPB1, ZNF674, CCDC30, CTC-281F24.3, CLNK, XKR4, AP006285.1, AP006285.2, CRPPA, MAP3K15, FBXL18, FAM186A, TMEM266,
NMNAT1, GRM6, TMEM78, GP2, FER1L5, RPLP0P2, AC156455.2, COL28A1, HDIP1, CRYBB2P1, TLCD2, CLN3, RGR, TPTE2P2, RP11-77H9.1, STRC, IL12RB1, ADAMTSL3, MTFMT, CYSLTR1, ACSL6, KCNV1, RP11-455G16.1, TMEM192, SCN3B,
AC016712.1, LINC02210, SCAND2P, ZDHHC24, SLC11A1, ZNF26, ZDHHC15, TMEM236, PDCD6IPP2, CACNG8, HINFP, AGBL4, SYT5, STARD8, TMEM116, FFAR2, EFCAB12, HTN1, KCNG4, TRIM58, OPHN1, PRR27, CCL16, RP11-402K9.1, ZNF557,
PGM5P2, CCNB3P1, CATSPERB, SLC52A1, RP1-274L7.4, SMIM31, SLC14A2, ODF2L, ZNF726, PTGR2, RP4-701O16.5, FBXO24, SVOP, SLC27A5, FAM74A4, LY9, CCDC62, TFPI, SV2C, CFAP54, ORC4, P2RX5-TAX1BP3, LYRM7, CCDC122, RP11-1016B18.1,
SLC25A16, KLRD1, AGXT, NXNL2, CNKSR3, GTF2IRD2, MAPT, ZNF19, KCNK3, AC110926.4, ANKRD62, ST18, WNT9B, ZNF660, OPRD1, USP8, C9orf85, FAM228B, ONECUT3, KCNE1, GABPB2, GYG2P1, SCAI, TECRL, IAPP,
CHRNB4, SPMIP5, VSIG1, CD300LG, RP11-58E21.1, SULT2A1, LGSN, ST8SIA5, CYP3A43, TPH2, TCTN1, SULT1C2, ABHD18, STMND1, TMEM191C, POLN, TLR10, SLC19A3, SFXN2, NME7, TCAF2, POU5F1B, ETFB, ZNF716, IZUMO2

Transcription factor: ZNF774 (zinc finger protein 774)
